Gene set: MP_INCREASED_AGGRESSION_TOWARDS_MICE
Species: Mus musculus
Database: MSigDB 2026.2.Mm, Mammalian Phenotype Ontology
Description: when compared to controls, subjects exhibit greater than the normal level of domineering, assaultive posture and/or hostile physical action toward other mice
Exact source: MP:0001353

Members (42):
- Oxt (oxytocin)
- Shank3 (SH3 and multiple ankyrin repeat domains 3)
- Crtc1 (CREB regulated transcription coactivator 1)
- Cacna1b (calcium channel, voltage-dependent, N type, alpha 1B subunit)
- Tomt (transmembrane O-methyltransferase)
- Syn2 (synapsin II)
- Nr2e1 (nuclear receptor subfamily 2, group E, member 1)
- Syn1 (synapsin I)
- Clic5 (chloride intracellular channel 5)
- Cnr1 (cannabinoid receptor 1)
- Htr1b (5-hydroxytryptamine (serotonin) receptor 1B)
- Fev (FEV transcription factor, ETS family member)
- Plau (plasminogen activator, urokinase)
- Adora2a (adenosine A2a receptor)
- Cacng8 (calcium channel, voltage-dependent, gamma subunit 8)
- Bdnf (brain derived neurotrophic factor)
- Gcnt4 (glucosaminyl (N-acetyl) transferase 4, core 2 (beta-1,6-N-acetylglucosaminyltransferase))
- Kdm5c (lysine demethylase 5C)
- Tph2 (tryptophan hydroxylase 2)
- Oxtr (oxytocin receptor)
- Chst1 (carbohydrate sulfotransferase 1)
- Fmr1 (fragile X messenger ribonucleoprotein 1)
- Lrrc7 (leucine rich repeat containing 7)
- Npy4r (neuropeptide Y receptor Y4)
- Nos1 (nitric oxide synthase 1, neuronal)
- Htt (huntingtin)
- Ciz1 (CDKN1A interacting zinc finger protein 1)
- Gprasp2 (G protein-coupled receptor associated sorting protein 2)
- Esr1 (estrogen receptor 1 (alpha))
- Zmym2 (zinc finger, MYM-type 2)
- Ptger1 (prostaglandin E receptor 1 (subtype EP1))
- Npy1r (neuropeptide Y receptor Y1)
- Zeb1 (zinc finger E-box binding homeobox 1)
- Pomc (pro-opiomelanocortin-alpha)
- Il6 (interleukin 6)
- Maoa (monoamine oxidase A)
- Grn (granulin)
- Esr2 (estrogen receptor 2 (beta))
- Hnmt (histamine N-methyltransferase)
- Comt (catechol-O-methyltransferase)
- Dlgap2 (DLG associated protein 2)
- Camk2a (calcium/calmodulin-dependent protein kinase II alpha)
